Organism: Homo sapiens
Source: miEAA, GO Annotations indirect mature

microRNAs (91):
hsa-miR-4520-2-3p, hsa-miR-3613-3p, hsa-miR-125a-3p, hsa-miR-200b-5p, hsa-miR-3934-5p, hsa-miR-6762-5p, hsa-miR-185-5p, hsa-miR-146b-5p, hsa-miR-3678-3p, hsa-miR-4520-3p, hsa-miR-2054, hsa-miR-6769b-3p, hsa-miR-331-5p, hsa-miR-221-3p, hsa-miR-4456, hsa-miR-504-3p, hsa-miR-548h-3p, hsa-miR-577, hsa-miR-541-3p, hsa-miR-6769a-5p, hsa-miR-1304-3p, hsa-miR-6733-3p, hsa-miR-597-5p, hsa-miR-6800-3p, hsa-miR-4517,
hsa-miR-4519, hsa-miR-4741, hsa-miR-340-5p, hsa-miR-4779, hsa-miR-133b, hsa-miR-6768-3p, hsa-miR-155-5p, hsa-miR-4675, hsa-miR-4529-5p, hsa-miR-548bb-3p, hsa-miR-548z, hsa-miR-1233-5p, hsa-miR-6877-5p, hsa-miR-146a-5p, hsa-miR-375-3p, hsa-miR-4640-5p, hsa-miR-6509-5p, hsa-miR-1227-5p, hsa-miR-483-3p, hsa-miR-6508-3p, hsa-miR-4722-5p, hsa-miR-4687-3p, hsa-miR-483-5p, hsa-miR-5583-3p, hsa-miR-200c-3p,
hsa-miR-6847-5p, hsa-miR-31-5p, hsa-miR-3646, hsa-miR-92a-2-5p, hsa-miR-607, hsa-miR-490-3p, hsa-miR-7110-3p, hsa-miR-31-3p, hsa-miR-320c, hsa-miR-548d-3p, hsa-miR-101-3p, hsa-miR-6499-3p, hsa-miR-3936, hsa-miR-1252-3p, hsa-miR-128-2-5p, hsa-miR-6816-3p, hsa-miR-6845-5p, hsa-miR-218-5p, hsa-miR-2278, hsa-miR-764, hsa-miR-504-5p, hsa-miR-200b-3p, hsa-miR-6769b-5p, hsa-miR-4753-5p, hsa-miR-4725-5p,
hsa-miR-124-3p, hsa-miR-2467-3p, hsa-miR-122-5p, hsa-miR-128-1-5p, hsa-miR-592, hsa-miR-3187-3p, hsa-miR-6881-5p, hsa-miR-4721, hsa-miR-3183, hsa-miR-654-5p, hsa-miR-4723-3p, hsa-miR-548ac, hsa-miR-133a-5p, hsa-miR-4446-3p, hsa-miR-6778-5p, hsa-miR-4726-5p

microRNA set: mitotic cleavage furrow formation (GO:1903673)
